microRNA set: Vertebrata
Species: Mus musculus
Database: miEAA, MirGeneDB node family precursor

microRNAs (96):
- mmu-mir-205
- mmu-mir-130a
- mmu-mir-26b
- mmu-mir-181d
- mmu-mir-338
- mmu-mir-147
- mmu-mir-27a
- mmu-mir-222
- mmu-mir-20a
- mmu-mir-199a-2
- mmu-mir-302b
- mmu-mir-301b
- mmu-mir-199b
- mmu-mir-101b
- mmu-mir-148b
- mmu-mir-146a
- mmu-mir-23a
- mmu-mir-302d
- mmu-mir-211
- mmu-mir-138-1
- mmu-mir-499
- mmu-mir-106a
- mmu-mir-30e
- mmu-mir-293
- mmu-mir-130b
- mmu-mir-19a
- mmu-mir-152
- mmu-mir-30b
- mmu-mir-30c-1
- mmu-mir-455
- mmu-mir-146b
- mmu-mir-24-1
- mmu-mir-208a
- mmu-mir-18b
- mmu-mir-181a-2
- mmu-mir-30d
- mmu-mir-24-2
- mmu-mir-218-1
- mmu-mir-26a-1
- mmu-mir-802
- mmu-mir-291b
- mmu-mir-223
- mmu-mir-290a
- mmu-mir-148a
- mmu-mir-292a
- mmu-mir-155
- mmu-mir-3065
- mmu-mir-30c-2
- mmu-mir-203
- mmu-mir-26a-2
- mmu-mir-295
- mmu-mir-106b
- mmu-mir-291a
- mmu-mir-18a
- mmu-mir-451a
- mmu-mir-181b-2
- mmu-mir-215
- mmu-mir-221
- mmu-mir-142a
- mmu-mir-101a
- mmu-mir-301a
- mmu-mir-140
- mmu-mir-875
- mmu-mir-194-1
- mmu-mir-17
- mmu-mir-21a
- mmu-mir-551b
- mmu-mir-302c
- mmu-mir-27b
- mmu-mir-294
- mmu-mir-93
- mmu-mir-181c
- mmu-mir-218-2
- mmu-mir-181b-1
- mmu-mir-212
- mmu-mir-181a-1
- mmu-mir-122
- mmu-mir-19b-1
- mmu-mir-204
- mmu-mir-199a-1
- mmu-mir-144
- mmu-mir-132
- mmu-mir-208b
- mmu-mir-138-2
- mmu-mir-202
- mmu-mir-30a
- mmu-mir-20b
- mmu-mir-194-2
- mmu-mir-145a
- mmu-mir-128-2
- mmu-mir-128-1
- mmu-mir-143
- mmu-mir-192
- mmu-mir-302a
- mmu-mir-19b-2
- mmu-mir-23b
